Organism: Drosophila melanogaster
Source: Alliance of Genome Resources curated wild-type expression

Genes expressed here (8):
- Dop1R1 (Dopamine 1-like receptor 1): (adult stage, immunohistochemistry) PMID:22361394
- GABA-B-R2 (metabotropic GABA-B receptor subtype 2): (adult stage, in situ reporter) PMID:22361394; (adult stage, immunohistochemistry) PMID:22361394
- Gad1 (Glutamic acid decarboxylase 1): (adult stage, immunohistochemistry) PMID:22361394
- gce (germ cell-expressed bHLH-PAS): (adult stage, in situ reporter) PMID:28522854
- Mef2 (Myocyte enhancer factor 2): (adult stage, in situ reporter) PMID:18446784
- mGluR (metabotropic Glutamate Receptor): (adult stage, immunohistochemistry) PMID:22361394
- Sytbeta (Synaptotagmin beta): (adult stage, in situ reporter)
- VGlut (Vesicular glutamate transporter): (adult stage, in situ reporter) PMID:22361394

Structure: ellipsoid body outer central domain
Outer concentric subdivision of the ellipsoid body. It contains the arborization of R2, R4d and R4m ring neurons (Renn et al., 1999; Young and Armstrong, 2010; Omoto et al., 2018).
Identifier: FBbt:00007556
Synonyms: EBoc
Parent terms: is a ellipsoid body layer
